# Mannosidases alpha class 1 (MAN1)

Organism: Homo sapiens
Source: HGNC gene groups

Class 1 alpha-mannosidases recognize and cleave only alpha-1,2–linked mannose residues from the Man9GlcNAc2 high-mannose precursor. References: PMID:11673242, PMID:17116466.

Members (7):
EDEM1, EDEM2, EDEM3, MAN1A1, MAN1A2, MAN1B1, MAN1C1

Identifier: HGNC group 1193
Parent terms: subgroup of Mannosidases type alpha
